Disease: autosomal dominant intellectual developmental disorder 52
Species: Mus musculus
Database: Alliance of Genome Resources disease annotations
Description: An autosomal dominant intellectual developmental disorder that has material basis in heterozygous mutation in the ASH1L gene on chromosome 1q22.
Identifier: DOID:0080231
Synonyms: ASH1L-RELATED CONDITION; ASH1L-RELATED DISORDER; ASH1L-RELATED NEURODEVELOPMENTAL DISORDERS; autosomal dominant mental retardation 52; INTELLECTUAL DISABILITY, AUTOSOMAL DOMINANT 52; MRD52
Parent terms: is a autosomal dominant intellectual developmental disorder
Evidence codes: IEA electronic annotation

Associated genes (1):
- Ash1l (ASH1 like histone lysine methyltransferase): implicated via orthology, IEA based on ASH1L (Hsa)
